Organism: Mus musculus
Source: miEAA, GO Annotations indirect mature

microRNAs (7):
- mmu-miR-425-5p
- mmu-miR-26a-5p
- mmu-miR-335-3p
- mmu-miR-344g-5p
- mmu-miR-541-5p
- mmu-miR-511-5p
- mmu-miR-484

microRNA set: methionine adenosyltransferase complex (GO:0048269)
